Organism: Caenorhabditis elegans
Source: WormEnrichr library GO Biological Process AutoRIF
Set type: genes linked to the term through PubMed papers that mention both

Genes (48):
- catp-6 (Cation-transporting ATPase 13A3;Cation-transporting P-type ATPase N-terminal domain-containing protein;putative cation-transporting ATPase catp-6)
- wrm-1 (Armadillo repeat-containing protein wrm-1)
- blmp-1 (B lymphocyte-induced maturation protein 1 homolog)
- age-1 (Phosphatidylinositol 3-kinase age-1)
- lin-29 (C2H2-type domain-containing protein;Zinc finger transcription factor lin-29)
- lin-28 (Protein lin-28)
- daf-16 (Forkhead box protein O)
- ins-1 (Insulin-like peptide INSL5)
- dre-1 (F-box domain-containing protein;F-box protein dre-1)
- rsks-1 (Ribosomal protein S6 kinase beta)
- sys-1 (Beta-catenin homolog sys-1)
- hbl-1 (C2H2-type domain-containing protein;Hunchback-like protein)
- lin-3 (EGF-like domain-containing protein;Protein lin-3)
- arf-6 (ADP-ribosylation factor 6)
- F15E6.3 (Glycine-rich cell wall structural protein)
- let-23 (Receptor tyrosine-protein kinase let-23;receptor protein-tyrosine kinase)
- hsp-4 (Endoplasmic reticulum chaperone BiP homolog;Heat shock 70 kDa protein D)
- gon-2 (LSDAT_euk domain-containing protein;Transient receptor potential channel)
- apr-1 (Adenomatous polyposis coli protein;Adenomatous polyposis coli protein-related protein 1)
- ced-9 (Apoptosis regulator ced-9)
- glp-1 (glp-1/Notch intracellular domain)
- daf-12 (Nuclear hormone receptor HR3;Nuclear hormone receptor family member daf-12)
- ins-18 (INSulin related)
- egl-1 (Programmed cell death activator egl-1)
- mpk-1 (Mitogen-activated protein kinase mpk-1)
- hsp-6 (Heat shock protein hsp-6)
- puf-3 (PUM-HD domain-containing protein)
- lin-41 (Protein lin-41)
- puf-5 (Pumilio domain-containing protein 5)
- mig-5 (Segment polarity protein dishevelled homolog mig-5)
- daf-2 (Insulin-like receptor subunit beta;Protein kinase domain-containing protein;receptor protein-tyrosine kinase)
- daf-18 (Phosphatidylinositol 3,4,5-trisphosphate 3-phosphatase and dual-specificity protein phosphatase daf-18)
- daf-3 (Smad protein daf-3)
- ced-4 (Cell death protein 4)
- daf-5 (Ski protein homolog)
- gem-1 (MFS domain-containing protein)
- unc-5 (Netrin receptor unc-5)
- ced-3 (Cell death protein 3 subunit p17)
- sma-6 (Serine/threonine-protein kinase receptor sma-6)
- dsh-2 (DiSHevelled related)
- zyg-1 (putative serine/threonine-protein kinase zyg-1)
- lin-14 (Protein lin-14)
- daf-4 (Cell surface receptor daf-4;Serine/threonine-protein kinase receptor;receptor protein serine/threonine kinase)
- lgg-1 (Protein lgg-1)
- ilys-3 (Invertebrate-type lysozyme 3)
- asm-3 (Putative sphingomyelin phosphodiesterase asm-3;Sphingomyelin phosphodiesterase)
- vap-2 (SCP domain-containing protein)
- swsn-4 (SWI/SNF chromatin remodeling complex core catalytic subunit swsn-4)

Gene set: positive regulation of cell growth (GO:0030307)
